Organism: Mus musculus
Source: Gene Ontology annotations
Aspect: molecular function
Evidence codes: IBA biological aspect of ancestor; ISO sequence orthology

Genes annotated directly (2):
- Ucn2 (urocortin 2): enables, IBA; ISO
- Ucn3 (urocortin 3): enables, IBA; ISO

Further genes annotated to more specific terms (4):
- Gnao1 (guanine nucleotide binding protein, alpha O)
- Gnas (GNAS complex locus)
- Crh (corticotropin releasing hormone)
- Ucn (urocortin)

GO term: corticotropin-releasing hormone receptor binding
Binding to a receptor for corticotropin-releasing hormone (CRH), a polypeptide hormone involved in the stress response. It is released by the hypothalamus and stimulates the release of corticotropin by the anterior pituitary gland.
Identifier: GO:0051429
Synonyms: corticotropin releasing factor receptor binding; corticotropin-releasing factor receptor binding; CRF receptor binding; CRH receptor binding; CRHR binding
Parent terms: is a peptide hormone receptor binding; is a neuropeptide receptor binding
Child terms with annotated genes: corticotropin-releasing hormone receptor 1 binding (4); corticotropin-releasing hormone receptor 2 binding (4)
